Organism: Homo sapiens
Source: Probes & Drugs

Targets (12):
- BLM (BLM RecQ like helicase): biochemical pActivity 4.6
- FBXO3 (F-box protein 3): biochemical pActivity 4.55
- FFP: biochemical pActivity 4.05
- KMT2A (lysine methyltransferase 2A): biochemical pActivity 5.72
- MEN1 (menin 1): biochemical pActivity 5.72
- NCOR2 (nuclear receptor corepressor 2): biochemical pActivity 5.99
- PHKA2 (phosphorylase kinase regulatory subunit alpha 2): biochemical pActivity 4.8
- POLB (DNA polymerase beta): biochemical pActivity 5.3
- PPARG (peroxisome proliferator activated receptor gamma): biochemical pActivity 5.99
- RORC (RAR related orphan receptor C): biochemical pActivity 4.75
- RXFP1 (relaxin family peptide receptor 1): biochemical pActivity 4.55
- USP2 (ubiquitin specific peptidase 2): biochemical pActivity 4.95

Compound: Sulforhodamine B sodium salt
